Relations of Homo sapiens ZNF491 in curated interaction databases, through Pathway Commons

ZNF491 interacts with BPIFA2 (IntAct/BioGRID) [PMID 28514442, 33961781]; CEP70 (IntAct/BioGRID) [PMID 32296183]; CLK2 (IntAct/BioGRID) [PMID 32296183]; CST2 (IntAct/BioGRID) [PMID 28514442, 33961781]; CST4 (IntAct/BioGRID) [PMID 28514442, 33961781]; CST5 (IntAct/BioGRID) [PMID 28514442]; H2AC21 (IntAct/BioGRID) [PMID 28514442]; IGHA1 (IntAct) [PMID 28514442]; IGHA2 (IntAct) [PMID 28514442]; JCHAIN (IntAct/BioGRID) [PMID 28514442, 33961781]; KRTAP1-1 (IntAct/BioGRID) [PMID 32296183]; KRTAP10-7 (IntAct/BioGRID) [PMID 32296183]; KRTAP10-8 (IntAct/BioGRID) [PMID 32296183]; KRTAP12-3 (IntAct/BioGRID) [PMID 32296183]; KRTAP2-3 (BioGRID) [PMID 32296183]; KRTAP2-4 (IntAct/BioGRID) [PMID 32296183]; MDFI (IntAct/BioGRID) [PMID 32296183]; MUC7 (IntAct/BioGRID) [PMID 28514442, 33961781]; PIGR (IntAct/BioGRID) [PMID 28514442]; PPIA (BioGRID) [PMID 28514442, 33961781]; PPIB (BioGRID) [PMID 28514442, 33961781]; ZG16B (IntAct/BioGRID) [PMID 28514442, 33961781].